Panoptosis drivers, FerrDb: gene and evidence
Organism: Homo sapiens
Each line gives the evidence, then the gene.

NLRC5 senses NAD+ depletion, forming a PANoptosome and driving PANoptosis and inflammation [NLRC5 promotes NLRP12, NLRP12 promotes PANoptosis; validated; PMID 38878777] -> NLRC5
In conclusion, deacetylated MDH1 and IDH1 may aggravate PANoptosis in ALF, and the mechanism may act through endoplasmic reticulum stress signaling [MDH1 promotes PANoptosis; validated; PMID 38851781] -> MDH1
In conclusion, deacetylated MDH1 and IDH1 may aggravate PANoptosis in ALF, and the mechanism may act through endoplasmic reticulum stress signaling [IDH1 promotes PANoptosis; validated; PMID 38851781] -> IDH1
Loss of the PP6 enzymatic component, PPP6C, significantly reduced TAK1i-induced PANoptosis [PPP6C promotes RIPK1, RIPK1 promotes PANoptosis; validated; PMID 38807188] -> PPP6C
These observations, together with the cell death data (Fig. 1C, Additional File 1: Fig. S1C), demonstrate that the PP6 regulatory subunits have complementary roles and functional redundancy to promote activation of RIPK1-dependent PANoptosis in TAK1i-treated cells [PPP6R1 promotes RIPK1, RIPK1 promotes PANoptosis; validated; PMID 38807188] -> PPP6R1
These observations, together with the cell death data (Fig. 1C, Additional File 1: Fig. S1C), demonstrate that the PP6 regulatory subunits have complementary roles and functional redundancy to promote activation of RIPK1-dependent PANoptosis in TAK1i-treated cells [PPP6R2 promotes RIPK1, RIPK1 promotes PANoptosis; validated; PMID 38807188] -> PPP6R2
These observations, together with the cell death data (Fig. 1C, Additional File 1: Fig. S1C), demonstrate that the PP6 regulatory subunits have complementary roles and functional redundancy to promote activation of RIPK1-dependent PANoptosis in TAK1i-treated cells [PPP6R3 promotes RIPK1, RIPK1 promotes PANoptosis; validated; PMID 38807188] -> PPP6R3
Inhibition of TLR4 can alleviate the inflammatory damage and PANoptosis in the testis of TX mice [TLR4 promotes NF-κB, NF-κB promotes PANoptosis; validated; PMID 38761876] According to the in vitro experiments, after promoting the expression of TLR4 in the model group, the degree of cell damage, TLR4 expression and PANoptosis further increased, while the level of TAK1 further decreased [TLR4 inhibits TAK1, TAK1 inhibits PANoptosis; validated; PMID 38335652] Together, these data suggest that heme plus PAMP stimulation activates TLR2/4 to induce intracellular signaling pathways through MyD88 that trigger IRF1 expression and ROS generation, inducing Nlrp12 expression to initiate the formation of a multiprotein PANoptosome complex to execute inflammatory cell death, PANoptosis [TLR4 promotes IRF1, IRF1 promotes NLRP12, NLRP12 promotes (caspase-1/caspase-8/RIPK3), (caspase-1/caspase-8/RIPK3) promotes PANoptosis; validated; PMID 37267949] -> TLR4
Treatment of IFN-γ, TNF-α, or IFN-γ + TNF-α induces PANoptosis [IFNG promotes PANoptosis; validated; PMID 38740747] IFN-γ promotes PANoptosis in Pasteurella multocida toxin-induced pneumonia in mice [IFNG promotes PANoptosis; validated; PMID 37722207] -> IFNG
Treatment of IFN-γ, TNF-α, or IFN-γ + TNF-α induces PANoptosis [TNF promotes PANoptosis; validated; PMID 38740747] PLA inhibits PANoptosis of prostate cancer cells by decreasing the expression of TNF-α [TNF promotes PANoptosis; deduced; PMID 38408537] TNF-α and IFN-γ Induce PANoptosis [TNF promotes (STAT1/IRF1), (STAT1/IRF1) promotes PANoptosis, TNF promotes (RIPK1/FADD/CASP8), (RIPK1/FADD/CASP8) promotes PANoptosis; validated; PMID 33278357] -> TNF
These data indicate that IRF1 triggers PANoptosis via regulating ZBP1 transcription and forming the ZBP1-PANoptosome [IRF1 promotes ZBP1, ZBP1 promotes PANoptosis; validated; PMID 38582189] IRF1 promotes AIM2- and ZBP1-dependent PANoptosis [IRF1 promotes AIM2, AIM2 promotes PANoptosis, IRF1 promotes ZBP1, ZBP1 promotes PANoptosis, IRF1 promotes RIPK1, RIPK1 promotes PANoptosis; validated; PMID 37557956] The attenuated cell death in the colons of Irf1-/- mice was due to defective pyroptosis, apoptosis, and necroptosis (PANoptosis) [IRF1 promotes PANoptosis; validated; PMID 32554929] -> IRF1
Caspase-7 contributes to PANoptosis induced by LPS plus HS [CASP7 inhibits NINJ1, NINJ1 inhibits PANoptosis; validated; PMID 38409108] -> CASP7
In this study, we identified PPM1B as a phosphatase for YBX1 and demonstrated that PPM1B induces PANoptosis in gastric cancer cells by dephosphorylating YBX1, leading to its ubiquitin-dependent proteasomal degradation, and thereby reducing the resistance of gastric cancer cells to oxaliplatin [PPM1B inhibits YBX1, YBX1 inhibits PANoptosis; validated; PMID 38364962] -> PPM1B
Notably, the HDAC1 and HDAC2 specific inhibitor, romidepsin (FK228, depsipeptide), suppressed aristolochic acid-induced kidney injury, epithelial cell pyroptosis, apoptosis and necroptosis (PANoptosis) [HDAC1 inhibits PSTPIP2, PSTPIP2 inhibits CASP8, CASP8 promotes PANoptosis; validated; PMID 38073114] -> HDAC1
Notably, the HDAC1 and HDAC2 specific inhibitor, romidepsin (FK228, depsipeptide), suppressed aristolochic acid-induced kidney injury, epithelial cell pyroptosis, apoptosis and necroptosis (PANoptosis) [HDAC2 inhibits PSTPIP2, PSTPIP2 inhibits CASP8, CASP8 promotes PANoptosis; validated; PMID 38073114] -> HDAC2
ZBP1 Drives IAV-Induced NLRP3 Inflammasome Activation and Lytic Cell Death, PANoptosis, Independent of the Necroptosis Executioner MLKL [ZBP1 promotes PANoptosis; validated; PMID 38005819] ZBP1 promotes fungi-induced inflammasome activation and pyroptosis, apoptosis, and necroptosis (PANoptosis) [ZBP1  promotes PANoptosis; validated; PMID 33109609] -> ZBP1
STING activates MLKL, CASP3, and GSDME to induce PANoptosis [STING promotes MLKL, MLKL promotes PANoptosis, STING promotes CASP3, CASP3 promotes PANoptosis, STING promotes GSDME, GSDME promotes PANoptosis; validated; PMID 37781035] -> STING
Our findings suggest that therapeutic strategies blocking NINJ1 or its upstream regulators to prevent PANoptosis may reduce the release of inflammatory mediators and benefit patients [NINJ1 inhibits PANoptosis; validated; PMID 38409108] -> NINJ1
RAVER1 blocked alternative splicing of Ripk1, and its genetic depletion inhibited TAK1i-induced, RIPK1-mediated inflammasome activation and PANoptosis [RAVER1 inhibits TAK1, TAK1 inhibits RIPK1, RIPK1 promotes  PANoptosis; validated; PMID 37324531] -> RAVER1
RAVER1, PTBP1 also identified in CRISPR screen to activate TAK1i-induced PANoptosis [PTBP1 inhibits TAK1, TAK1 inhibits RIPK1, RIPK1 promotes  PANoptosis; validated; PMID 37324531] -> PTBP1
NLRP12 drives caspase-1/caspase-8/RIPK3-dependent PANoptosis induced by heme plus PAMPs [NLRP12 promotes (caspase-1/caspase-8/RIPK3), (caspase-1/caspase-8/RIPK3) promotes PANoptosis; validated; PMID 37267949] -> NLRP12
Together, these data suggest that heme plus PAMP stimulation activates TLR2/4 to induce intracellular signaling pathways through MyD88 that trigger IRF1 expression and ROS generation, inducing Nlrp12 expression to initiate the formation of a multiprotein PANoptosome complex to execute inflammatory cell death, PANoptosis [TLR2 promotes IRF1, IRF1 promotes NLRP12, NLRP12 promotes (caspase-1/caspase-8/RIPK3), (caspase-1/caspase-8/RIPK3) promotes PANoptosis; validated; PMID 37267949] -> TLR2
Caspase-1 Inhibition Reduces Occurrence of PANoptosis in Macrophages Infected by E. faecalis OG1RF [CASP1 promotes PANoptosis; validated; PMID 36294525] -> CASP1
TNFR1 knockdown inhibits PANoptosis in alveolar epithelial cells [TNFRSF1A promotes PANoptosis; validated; PMID 35656115] -> TNFRSF1A
STING agonist diABZI induces neutrophilic lung inflammation and PANoptosis [STING1 promotes ZBP1, ZBP1 promotes PANoptosis; validated; PMID 35338116] -> STING1
